Differentiating Basal CL0000646
Homo sapiens, Enrichr library Azimuth Cell Types 2021

Set type: marker genes of a cell type
Resource: https://azimuth.hubmapconsortium.org/

Genes (10):
XBP1, KRT19, AQP3, GPR87, PROM2, KRT7, BAG1, RAB25, PLA2G10, PERP
